Organism: Homo sapiens
Source: miEAA, miRPathDB GO Biological process mature

microRNAs (41):
- hsa-miR-101-3p
- hsa-miR-126-3p
- hsa-miR-133b
- hsa-miR-135a-5p
- hsa-miR-135b-5p
- hsa-miR-138-5p
- hsa-miR-140-5p
- hsa-miR-145-5p
- hsa-miR-146a-5p
- hsa-miR-153-3p
- hsa-miR-155-5p
- hsa-miR-181a-5p
- hsa-miR-182-5p
- hsa-miR-18a-5p
- hsa-miR-199a-5p
- hsa-miR-200a-3p
- hsa-miR-200b-3p
- hsa-miR-200c-3p
- hsa-miR-203a-3p
- hsa-miR-205-5p
- hsa-miR-206
- hsa-miR-21-5p
- hsa-miR-214-3p
- hsa-miR-218-5p
- hsa-miR-22-3p
- hsa-miR-221-3p
- hsa-miR-222-3p
- hsa-miR-224-5p
- hsa-miR-23a-3p
- hsa-miR-27a-3p
- hsa-miR-29a-3p
- hsa-miR-29b-3p
- hsa-miR-29c-3p
- hsa-miR-34a-3p
- hsa-miR-34a-5p
- hsa-miR-365a-3p
- hsa-miR-429
- hsa-miR-451a
- hsa-miR-488-5p
- hsa-miR-518c-3p
- hsa-miR-548ac

microRNA set: sex differentiation
